# xanthophore

Organism: Danio rerio
Source: Alliance of Genome Resources curated wild-type expression
Aspect: zebrafish anatomy

A pigment cell derived from the neural crest. Contains carotenoid pigments in structures called pterinosomes or xanthosomes. This gives an appearance ranging from a golden yellow to orange and red.

Genes expressed here (26):
- scarb1 (scavenger receptor class B, member 1): (Larval:Days 21-29, RNA in situ) PMID:31140974
- bco2b (beta-carotene oxygenase 2b): (Larval:Days 21-29, RNA in situ) PMID:31140974
- gch1 (GTP cyclohydrolase 1): (Larval:Days 7-13, expression assay) PMID:29621239
- mycbp2 (MYC binding protein 2): (Larval:Protruding-mouth, immunohistochemistry) PMID:18060805
- dll4 (delta like canonical Notch ligand 4): (Juvenile:Days 30-44, RT-PCR) PMID:24306107; (Juvenile:Days 45-89, RT-PCR) PMID:24306107; 2 more
- tspan3a (tetraspanin 3a): (Adult, RT-PCR) PMID:24734316
- tspan36 (tetraspanin 36): (Adult, RT-PCR) PMID:24734316
- dlc (deltaC): (Larval:Days 21-29, RT-PCR) PMID:24306107; (Juvenile:Days 30-44, RT-PCR) PMID:24306107; 3 more
- notch2 (notch receptor 2): (Adult, RT-PCR) PMID:24306107; (Juvenile:Days 30-44, RT-PCR) PMID:24306107; 2 more
- notch1a (notch receptor 1a): (Larval:Days 21-29, RT-PCR) PMID:24306107; (Juvenile:Days 30-44, RT-PCR) PMID:24306107; 2 more
- bscl2l (BSCL2 lipid droplet biogenesis associated, seipin, like): (Larval:Days 21-29, RNA in situ) PMID:31140974
- gch2 (GTP cyclohydrolase 2): (Larval:Protruding-mouth, RNA in situ) PMID:30811380; (Larval:Protruding-mouth, RNA in situ) PMID:30896066; 1 more
- gja5b (gap junction protein, alpha 5b): (Adult, RT-PCR) PMID:26598520
- bco1 (beta-carotene oxygenase 1): (Larval:Days 21-29, RNA in situ) PMID:31140974
- kcnj13 (potassium inwardly rectifying channel subfamily J member 13): (Adult, RT-PCR) PMID:22323812
- igsf11 (immunoglobulin superfamily member 11): (Adult, RT-PCR) PMID:22916035
- aox5 (aldehyde oxidase 5): (Larval:Days 14-20, RNA in situ) PMID:18508863; (Juvenile:Days 30-44, RT-PCR) PMID:24306107; 12 more
- pax7b (paired box 7b): (Larval:Day 6, RNA in situ) PMID:18417109
- mitfa (melanocyte inducing transcription factor a): (Larval:Days 14-20, RNA in situ) PMID:18508863
- csf1ra (colony stimulating factor 1 receptor, a): (Hatching:Long-pec, RNA in situ) PMID:30205037; (Hatching:Long-pec, RNA in situ) PMID:18665240; 2 more
- wu:fc46h12 (wu:fc46h12): (Larval:Days 21-29, RNA in situ) PMID:31140974
- slc2a11b (solute carrier family 2 member 11b): (Larval:Days 21-29, RNA in situ) PMID:31140974
- plin6 (perilipin 6): (Adult, western) PMID:28244868
- slc22a7a (solute carrier family 22 member 7a): (Larval:Days 21-29, RNA in situ) PMID:31140974
- dld (deltaD): (Adult, RT-PCR) PMID:24306107; (Juvenile:Days 30-44, RT-PCR) PMID:24306107; 2 more
- gja4 (gap junction protein alpha 4): (Adult, RT-PCR) PMID:26598520

Identifier: ZFA:0009198
Parent terms: is a anatomical entity; is a pigment cell; part of integument
